GO term: GABA receptor binding
Species: Homo sapiens
Database: Gene Ontology annotations
Description: Binding to a gamma-aminobutyric acid (GABA, 4-aminobutyrate) receptor.
Identifier: GO:0050811
Synonyms: 4-aminobutanoate receptor binding; 4-aminobutyrate receptor binding; gamma-aminobutyric acid receptor binding
Parent terms: is a signaling receptor binding
Aspect: molecular function
Evidence codes: IBA biological aspect of ancestor; IDA direct assay; IEA electronic annotation; IPI physical interaction; ISS sequence or structural similarity; NAS non-traceable author statement

Genes annotated directly (12):
- GABARAPL2 (GABA type A receptor associated protein like 2): enables, NAS PMID:11414770; ISS
- PLCL2 (phospholipase C like 2): enables, IDA PMID:16754670; IEA
- AKAP5 (A-kinase anchoring protein 5): enables, IBA
- GABARAPL1 (GABA type A receptor associated protein like 1): enables, ISS; IBA
- TRAK2 (trafficking kinesin protein 2): enables, NAS PMID:15644324; IBA; IEA
- GABARAPL3 (GABA type A receptor associated protein like 3 (pseudogene)): enables, IBA
- JAKMIP1 (janus kinase and microtubule interacting protein 1): enables, IDA PMID:14718537; IBA
- SHISA7 (shisa family member 7): enables, ISS; IBA; IEA
- ARFGEF2 (ARF guanine nucleotide exchange factor 2): enables, ISS; IEA
- TRAK1 (trafficking kinesin protein 1): enables, IBA
- LHFPL4 (LHFPL tetraspan subfamily member 4): enables, IBA; IEA
- GABARAP (GABA type A receptor-associated protein): enables, IPI with GABRG2 PMID:9892355; IBA

Genes annotated directly: enables, IEA (7):
CLPTM1 ERBB4 GABRA5 GABRB1 GABRG1 MAF1 PPP2CA
